Organism: Macaca mulatta
Source: Gene Ontology annotations
Aspect: biological process
Evidence codes: IBA biological aspect of ancestor; IEA electronic annotation

Genes annotated directly (2):
- ADGRG6 (adhesion G protein-coupled receptor G6): involved in, IEA
- PMP22 (peripheral myelin protein 22): involved in, IBA

Further genes annotated to more specific terms (22):
- ARHGEF10 (Rho guanine nucleotide exchange factor 10)
- CNTNAP1 (contactin associated protein 1)
- DAG1 (dystroglycan 1)
- ERBB2 (erb-b2 receptor tyrosine kinase 2)
- ERBB3 (erb-b2 receptor tyrosine kinase 3)
- GRB2 (growth factor receptor bound protein 2)
- HRAS (HRas proto-oncogene, GTPase)
- LGI4 (leucine rich repeat LGI family member 4)
- MAP2K1 (mitogen-activated protein kinase kinase 1)
- MAPK1 (mitogen-activated protein kinase 1)
- MAPK3 (mitogen-activated protein kinase 3)
- MYOC (myocilin)
- NCMAP (non-compact myelin associated protein)
- NDRG1 (N-myc downstream regulated 1)
- PALS1 (protein associated with LIN7 1, MAGUK p55 family member)
- PI4KA (phosphatidylinositol 4-kinase alpha)
- PLEC (plectin)
- PRX (periaxin)
- RAF1 (Raf-1 proto-oncogene, serine/threonine kinase)
- SIRT2 (sirtuin 2)
- SOD1 (superoxide dismutase 1)
- SOS1 (SOS Ras/Rac guanine nucleotide exchange factor 1)

GO term: Schwann cell differentiation
The process in which a relatively unspecialized cell acquires the specialized features of a Schwann cell. Schwann cells are found in the peripheral nervous system, where they insulate neurons and axons, and regulate the environment in which neurons function.
Identifier: GO:0014037
Parent terms: is a glial cell differentiation; part of peripheral nervous system development
Child terms with annotated genes: Schwann cell development (23)
